Organism: Macaca mulatta
Source: Gene Ontology annotations
Aspect: cellular component
Evidence codes: IBA biological aspect of ancestor; IEA electronic annotation

Genes annotated directly (4):
- P4HA3 (prolyl 4-hydroxylase subunit alpha 3): part of, IBA
- P4HA2 (prolyl 4-hydroxylase subunit alpha 2): part of, IBA; IEA
- P4HB (prolyl 4-hydroxylase subunit beta): part of, IEA
- P4HA1 (prolyl 4-hydroxylase subunit alpha 1): part of, IBA

GO term: procollagen-proline 4-dioxygenase complex
A protein complex that catalyzes the formation of procollagen trans-4-hydroxy-L-proline and succinate from procollagen L-proline and 2-oxoglutarate, requiring Fe2+ and ascorbate. Contains two alpha subunits that contribute to most parts of the catalytic sites, and two beta subunits that are identical to protein-disulfide isomerase.
Identifier: GO:0016222
Parent terms: is a endoplasmic reticulum protein-containing complex; is a oxidoreductase complex
